Gene set: hsa-miR-4653-5p
Species: Homo sapiens
Database: Harmonizome dataset TargetScan Predicted Conserved microRNA Targets
Link: http://www.targetscan.org/cgi-bin/targetscan/vert_70/targetscan.cgi?mirg=hsa-miR-4653-5p
Set type: microRNA
Association: target gene-microRNA associations predicted using conserved miRNA seed sequences
Measurement: association by computational motif search

Genes (387):
TEX9, SGCB, KCNIP1, C1QTNF5, CNST, HLA-DOA, SAR1B, KLF12, CCM2, ERP27, MFRP, DELE1, AMN1, VASN, MTX3, TNFSF4, PLEKHG4, MEA1, NBR1, LPGAT1, DSCAML1, YAF2, R3HDML, HES5, SLC4A8,
IGSF1, MAPK1IP1L, SEC14L3, CCNDBP1, PDS5A, XKRX, ATOH7, TM7SF2, UBE2E3, CERCAM, ALKBH1, SEPTIN6, CLASP1, CCDC24, CD244, COL26A1, ETV3, SSBP4, TMEM144, WAPL, DNMT3B, DUS4L, USP21, POMGNT1, ST3GAL3,
TCF7, PPP2R3A, SLC35H1, DGKG, SEMA3G, DPP10, IL27RA, MROH6, URGCP, EGR2, RRP36, SSR3, HSD11B1L, ZNF75D, VGLL3, PPP4R1, ERLIN1, RNASEL, DNAJB2, KCNIP2, ABTB3, PER2, NOL6, TP63, GLP1R,
KIF26A, TSPAN5, FGFBP3, TMEM120B, ZSCAN2, RAP2C, COPS7A, STK4, AQP5, ZBED4, SLC4A3, MGAT1, NLK, KCNQ4, KRT20, KLC4, F2RL1, LINC01565, TRIM63, MBD6, VAX2, FAM107A, TPM4, ADIPOQ, VIPR1,
NATD1, ATP11B, FAM20A, ZNF248, SET, TRPC5, SNX27, TACC1, WDR82, CNTNAP1, BCL2L11, HYCC2, NCOA7, EGLN2, LRP6, KAT6A, ZSCAN26, ZNF362, UBTF, NHEJ1, POLE3, CADM3, MFAP3L, RIMS2, NDRG1,
MXD1, SORCS2, COL5A3, PTPN14, SLC24A4, GTPBP1, USP8, LYPD6B, FNDC4, COL22A1, TCERG1L, RORC, USP30, KCTD10, PHF8, CIPC, JPH4, CORO2A, VPS13C, TTC17, CEMIP, BMP2, CD93, NCS1, ACADS,
UPF1, TENM3, PLPPR4, RFC1, FBXL20, ANKRD40, USP54, UVRAG, CC2D2B, ERCC6L2, ACTN4, KALRN, PIP4K2B, UGGT1, RUBCN, PRKAB2, NWD2, SDHC, MTMR9, POLR1D, SAMD4A, SERBP1, UBAP1, ADGRF2P, CRTAP,
LHFPL5, SMAD4, NACC2, CLYBL, CNBP, USP42, MAP3K2, CIBAR2, NFYB, LDB2, VAV2, TBKBP1, ZFYVE26, TRAF3, NR2C2, EPHB3, BPNT2, IGSF3, ARHGEF39, HIC2, KANSL1, RAB1A, DLGAP2, LENG8, ANKFY1,
NPAS3, NTM, MLEC, APBB2, HEYL, KLHL3, HCFC1, MSTO1, EIF2S2, KCNMA1, RWDD4, TRIM39, TXNL4B, CRKL, COG5, FAM20B, USP12, STX1B, KCNA6, OLFM3, DKK3, FAM193B, FOXJ2, QTMAN, CBX4,
FNDC5, ANAPC16, CYRIA, INSR, BCL9, MANEA, SPTLC2, WIPF3, ANGEL1, KLHL21, TEX261, SLC9A1, ATG9A, HHLA1, PTAFR, VAPB, GMEB2, CXCL12, DHCR24, HEG1, TSTD3P, MAP2K4, JDP2, NUFIP2, PIGR,
ALDH1L2, ERBB2, AP2B1, COL4A4, TMEM108, GABPA, SCUBE3, ZNF879, PXMP4, GOLPH3L, EDA, VANGL1, LMO4, ATG13, NFAT5, PDK3, NAA80, USP2, FUT9, SNX20, CCDC191, EDNRB, TP53INP2, AQP1, SLC35D1,
TCF15, SPPL3, PCBP2, DDX3X, KIAA0232, CENPO, CRTC3, NOL4L, CYTH4, LPP, PNPO, LRP8, LEPROTL1, ITPRIPL2, ZDHHC9, MTF1, ZBTB7A, TMEM33, STRN, KPNA4, ARID2, MYO1D, SPTBN4, SOX11, ETS2,
GNAT1, SLC22A17, PAQR7, STXBP4, WIZ, DLG3, NAA60, LRRC55, ZNF652, CREG2, SLC11A2, PLXNA4, THSD4, SBK1, ST6GAL1, BCL2L2, RIMS3, SDR42E1, PCDH17, LNPK, NUAK1, IFITM10, STEAP2, EPB41L1, RASSF8,
MLLT6, RNF4, GPAT4, BAZ2A, SRRM4, AAK1, ZFTA, CLCN5, GIGYF2, EXOC5, ERC1, DCLK1, SSH2, LIF, LRRC15, BSN, LZTS3, ABL2, SCN2B, DCX, PKNOX1, CILK1, SRL, SHISA7, TNRC6C,
LMX1B, TREML2, ARHGEF12, PLEKHM3, UBN2, BNC2, SLC1A4, CACNA1E, CPLX2, HIF1AN, PPM1H, MAP9, RIMKLA, ANTXR2, C17orf75, NMNAT2, ACVR2B, SLCO3A1, XYLT1, ONECUT2, CDK6, MEX3A, AQP4, SYNJ2BP, ARK2C,
ZNF106, ZHX3, PRND, MCTS1, INKA2, PEX26, GATAD2B, THRB, WASF2, ZCCHC24, SCAMP5, N4BP1
